Gene set: methotrexate
Species: Homo sapiens
Database: Harmonizome dataset GeneRIF Biological Term Annotations
Description: A pteridine that has formula C20H22N8O5. (Chemical Entities of Biological Interest Ontology, CHEBI_44185)
Set type: biological term
Association: gene-biological term associations from literature-supported statements describing functions of genes
Measurement: association by literature curation

Genes (52):
MTR IL6 FOLR1 STAT6 ATIC UGT1A6 TPMT DHFR CXCL12 LTA MTRR VCAM1 SULT2A1 ARID5B ABCB1 FPGS BSG ABCC2 GSTM1 AMPD1 SLCO1A2 OCLN SLC46A1 SELE KIR2DS4
IL17A ABCC4 TCN2 HLA-G MTHFR TNF CUL1 S100A4 TJP1 SLC22A8 HLA-DRB1 TYMS ADORA2A RB1 RAD51 NR1I3 ICAM1 IL1RN CXCR4 AIF1 SLC19A2 SLC19A1 MMP9 GSTM2 ABCG2
SLCO1B1 GGH
